# polyhydramnios, megalencephaly, and symptomatic epilepsy

Organism: Xenopus tropicalis
Source: Alliance of Genome Resources disease annotations
Evidence codes: IEA electronic annotation

A syndrome characterized by polyhydramnios, distinctive craniofacial features, infantile-onset epilepsy, hypotonia, macrocephaly, and global developmental delay that has material basis in homozygous mutation in the STRADA gene on chromosome 17q23.3.

Associated genes (1):
- strada (STE20-related kinase adaptor alpha): implicated via orthology, IEA based on STRADA (Hsa)

Identifier: DOID:0070511
Synonyms: PMSE; PMSE syndrome; Pretzel syndrome
Parent terms: is a autosomal recessive disease; is a epilepsy; is a syndrome; is a polyhydramnios; is a Macrocephaly; is a Psychomotor Disorders
